Irf6 (interferon regulatory factor 6)
Mus musculus, DoRothEA, low-confidence levels D and E

Confidence scale: A (highest, curated) to E (lowest, predicted from motifs or co-expression)

Confidence E, positive mode of regulation (518):
2200002D01Rik, 2610528J11Rik, 2900026A02Rik, 5730409E04Rik, A130010J15Rik, AA986860, Abhd11, Abhd17c, Abtb3, Acadm, Adgrv1, Adk, Adora2b, Adtrp, AI661453, Ankef1, Ankrd22, Ano9, Anxa4, Anxa8, Ap1m2, Aqp3, Aqp4, Arf6, Arfgef3,
Arhgap27, Arhgap32, Arhgef16, Arhgef17, Arhgef38, Arhgef5, Arl14, Atp1a1, Atp1b1, Atp2a3, Atp8b1, B3gnt3, B3gnt5, B3gnt8, B4galnt3, Baiap2l1, Barx2, BC016579, Bcl10, Bcl7a, Bicd2, Bicdl2, Bik, Bmx, Bnc2,
Bri3bp, Bspry, Ca12, Cadm4, Calm4, Calm5, Camsap3, Capn13, Capn5, Carmil1, Cblc, Ccdc120, Ccdc6, Ccdc69, Ccdc88c, Ccl28, Cd164l2, Cd2ap, Cd9, Cd99l2, Cdc42bpg, Cdc50b, Cdcp1, Cdh1, Cds1,
Ceacam1, Ceacam10, Ceacam2, Celsr1, Ces2a, Ces2b, Ces2c, Ces2e, Ces2f, Ces2g, Cgn, Chmp4c, Chp1, Chst9, Ckmt1, Clcn3, Cldn1, Cldn10, Cldn23, Cldn3, Cldn4, Cldn8, Cmas, Cmtm4, Cmtm8,
Cnksr1, Cnnm4, Cobl, Col17a1, Comtd1, Coro2a, Cramp1, Crb3, Crybg1, Crybg2, Csdc2, Ctnnd1, Cxadr, Cyp2c55, Cyp2j13, Cyp2j9, Ddr1, Degs2, Dennd1c, Dennd2d, Dhcr24, Dlg3, Dlx3, Dnajc22, Dok4,
Dop1b, Dqx1, Dsc2, Dsc3, Dsg2, Dsg3, Dsp, Dst, Duox1, Duoxa1, Dusp7, Edaradd, Efna3, Efna4, Ehf, Elapor1, Elf3, Ell3, Elmo3, Eln, Elovl7, Eml2, Ensa, Epb41, Epb41l4b,
Epcam, Epha1, Epn3, Eps8l1, Eps8l2, Erbb2, Erbb3, Ermp1, Espn, Esrp1, Esrp2, Exph5, Ezr, F11r, F2rl1, Fa2h, Fam110a, Fam110c, Fam131c, Fam135a, Fam167a, Fam3b, Fbxo34, Fermt1, Fermt2,
Fez1, Fgfbp1, Fgfr3, Fhip1a, Foxa1, Frk, Frrs1, Fxyd3, Fzd10, Fzd4, Gabrp, Galnt3, Galnt5, Gcsam, Ggt6, Gjb3, Gjb4, Gltp, Gprc5c, Gprin2, Gramd1c, Grb7, Grhl1, Grhl2, Grid2ip,
Gskip, Gsto2, Gypc, Has3, Hes2, Hmga1, Hmga1b, Hmgcl, Hmgcr, Homer2, Hook1, Hsd17b2, Hsd17b8, Hspa4l, Ica1, Ifnlr1, Igsf3, Igsf9, Il17re, Il22ra1, Ildr1, Inava, Inpp5j, Iqank1, Irx2,
Irx4, Irx5, Itga8, Itgb6, Jag1, Jup, Kcnk1, Kcnmb1, Kdf1, Kdm5b, Kif12, Kif13b, Klc3, Klf5, Krt15, Krt18, Krt19, Krt5, Krt8, Krtcap3, Lad1, Lamb3, Lamc2, Large2, Lgr6,
Limk2, Lims2, Liph, Llgl2, Lmo7, Lmtk2, Lnx1, Lnx2, Lpar3, Lpar5, Lratd1, Lrba, Lsr, Lypd3, Lypd6b, Mab21l4, Macc1, Mal2, Mansc1, Map3k9, Map7, Mapk13, Mark2, Marveld2, Marveld3,
Matcap2, Mbnl3, Mcm4, Mcu, Met, Mgst2, Mindy1, Mink1, Mlf1, Mlph, Mpzl2, Mpzl3, Mras, Mreg, Mst1r, Mycl, Myh11, Myh14, Myl9, Myo10, Myo1d, Myo5b, Myo5c, Myo6, N4bp1,
Ndfip2, Ndrg1, Nectin1, Nectin4, Nedd4l, Ngef, Nherf1, Nhsl3, Nipal1, Nipal2, Npnt, Nr1h4, Ntn1, Nuak2, Nudt19, Nup62cl, Oca2, Ociad2, Ocln, Osbpl3, Ovol1, Ovol2, P2ry2, Pak6, Pard6b,
Parm1, Parvb, Patj, Pax9, Pclo, Pdcd4, Pde1b, Pdzk1ip1, Perp, Pgap4, Phlda2, Pign, Pik3c2g, Pip5k1b, Pkdcc, Pkib, Pkn1, Pkp2, Pkp3, Plek2, Plekha5, Plekhg6, Plpp2, Pls1, Pof1b,
Pou2f3, Ppl, Ppp1r13b, Ppp1r13l, Ppp1r14c, Ppp2r2c, Prkcz, Prom2, Prr15l, Prrg2, Prrg4, Prss12, Prss16, Prss22, Prss8, Psd4, Ptk6, Ptpn3, Ptprr, Rab11fip1, Rab11fip4, Rab25, Rab34, Rap1gap, Rapgefl1,
Rasal1, Rasef, Rassf10, Rassf6, Rassf7, Rbm47, Rcan3, Rcor1, Reep6, Retsat, Rhov, Rhpn2, Ripk4, Rnf128, Rnf141, Rnf43, Rom1, Rorc, Rps6ka1, Rreb1, Ryr2, S100a14, S100a2, Sack1b, Sack1f,
Sack1g, Sack1h, Samd12, Scnn1a, Scnn1g, Sdc1, Sdcbp2, Sdha, Sdr16c5, Selenop, Serinc2, Serinc5, Serpinb5, Serpinb7, Sfn, Sgpp2, Sh2d4a, Sh3bgrl2, Sh3bp1, Sh3rf2, Sh3yl1, Shroom2, Shroom3, Shtn1, Slc12a8,
Slc16a5, Slc22a23, Slc27a2, Slc2a1, Slc35f2, Slc37a1, Slc44a4, Slc4a4, Slc9a7, Smpdl3b, Sorbs2, Sowaha, Sowahb, Sox9, Spag1, Spint1, Spint2, Sptssb, Srd5a3, Sri, Sstr1, St14, St6galnac1, Stac2, Stap2,
Strbp, Stx19, Stxbp2, Styk1, Syne2, Syt13, Sytl1, Tacstd2, Tbc1d2, Tcf20, Tent5b, Tet3, Tfap2c, Tfcp2l1, Tgfa, Thsd4, Tjp3, Tmbim6, Tmc4, Tmc5, Tmem102, Tmem125, Tmem171, Tmem184a, Tmem238,
Tmem37, Tmem45b, Tmem63b, Tmem87a, Tmprss13, Tmprss2, Tmprss3, Tmprss4, Tnk1, Tom1l1, Tpd52, Traf4, Trim29, Trp63, Trp73, Tspan1, Tspan6, Tspan8, Tstd1, Ttc22, Ttc39a, Ttc9, Ttll12, Tuft1, Unc5b,
Usp43, Vamp8, Vav3, Vdr, Vsnl1, Wfdc2, Wnk2, Wwc1, Wwtr1, Xdh, Zbtb7c, Zcchc24, Zdhhc13, Zfhx4, Zfp296, Zfp750, Zfp78, Zfp957
